Organism: Aspergillus nidulans FGSC A4
Source: Gene Ontology annotations
Aspect: cellular component
Evidence codes: IEA electronic annotation

Genes annotated directly (4):
- ANIA_03451 (condensin subunit YCS4): is active in, IEA
- hdaA (histone deacetylase HDA1): is active in, IEA
- htz1 (histone H2AZ): is active in, IEA | located in, IEA
- spt6 (chromatin-remodeling histone chaperone SPT6): located in, IEA

GO term: euchromatin
A dispersed and relatively uncompacted form of chromatin that is in a transcription-competent conformation.
Identifier: GO:0000791
Synonyms: transcriptionally active chromatin
Parent terms: is a chromatin
